Organism: Rattus norvegicus
Source: miEAA, GO Annotations indirect mature

microRNAs (8):
rno-miR-133a-3p, rno-miR-144-3p, rno-miR-181c-5p, rno-miR-195-5p, rno-miR-199a-5p, rno-miR-27a-3p, rno-miR-344b-1-3p, rno-miR-34a-3p

microRNA set: microglial cell activation (GO:0001774)
